Gene set: ARRB1/ARRB2 non-CanonicalSignaling and HedgehogFamily
Species: Homo sapiens
Database: Enrichr library Elsevier Pathway Collection
Set type: genes taking part in a curated pathway
Resource: http://www.transgene.ru/disease-pathways/

Genes (12):
SRC, DHH, RAC1, ARRB1, GRK2, RHOA, SHH, KIF3A, IHH, ARRB2, PTCH1, SMO
